abnormality of the calf
Homo sapiens, Harmonizome dataset HPO Gene-Disease Associations

An abnormality of the calf, i.e. of the posterior part of the lower leg. (Human Phenotype Ontology, HP_0002981)

Link: http://compbio.charite.de/hpoweb/showterm?id=HP:0002981
Set type: phenotype
Association: gene-phenotype associations by mapping disease genes to disease phenotypes
Measurement: association by data aggregation

Genes (140):
- ACAN (aggrecan)
- ALPL (alkaline phosphatase, biomineralization associated)
- AMER1 (APC membrane recruitment protein 1)
- ARSB (arylsulfatase B)
- ATP7A (ATPase copper transporting alpha)
- ATR (ATR checkpoint kinase)
- ATRX (ATRX chromatin remodeler)
- B3GALT6 (beta-1,3-galactosyltransferase 6)
- B3GAT3 (beta-1,3-glucuronyltransferase 3)
- BAZ1B (bromodomain adjacent to zinc finger domain 1B)
- BCOR (BCL6 corepressor)
- BHLHA9 (basic helix-loop-helix family member a9)
- BMPR1B (bone morphogenetic protein receptor type 1B)
- BPNT2 (3'(2'), 5'-bisphosphate nucleotidase 2)
- BRAF (B-Raf proto-oncogene, serine/threonine kinase)
- C12orf57 (chromosome 12 open reading frame 57)
- CA2 (carbonic anhydrase 2)
- CANT1 (calcium activated nucleotidase 1)
- CBS (cystathionine beta-synthase)
- CCN6 (cellular communication network factor 6)
- CHD7 (chromodomain helicase DNA binding protein 7)
- CHST3 (carbohydrate sulfotransferase 3)
- CLCN5 (Cl-/H+ antiporter 5)
- CLCN7 (Cl-/H+ antiporter 7)
- CLIP2 (CAP-Gly domain containing linker protein 2)
- COL10A1 (collagen type X alpha 1 chain)
- COL11A1 (collagen type XI alpha 1 chain)
- COL1A1 (collagen type I alpha 1 chain)
- COL1A2 (collagen type I alpha 2 chain)
- COL2A1 (collagen type II alpha 1 chain)
- COL9A1 (collagen type IX alpha 1 chain)
- COL9A2 (collagen type IX alpha 2 chain)
- COL9A3 (collagen type IX alpha 3 chain)
- COMP (cartilage oligomeric matrix protein)
- CRTAP (cartilage associated protein)
- CTC1 (CST telomere replication complex component 1)
- CTNS (cystinosin, lysosomal cystine transporter)
- CYP19A1 (cytochrome P450 family 19 subfamily A member 1)
- CYP27B1 (cytochrome P450 family 27 subfamily B member 1)
- CYP2R1 (cytochrome P450 family 2 subfamily R member 1)
- DDR2 (discoidin domain receptor tyrosine kinase 2)
- DYM (dymeclin)
- DYNC2H1 (dynein cytoplasmic 2 heavy chain 1)
- DYNC2I1 (dynein 2 intermediate chain 1)
- EHHADH (enoyl-CoA hydratase and 3-hydroxyacyl CoA dehydrogenase)
- EIF2AK3 (eukaryotic translation initiation factor 2 alpha kinase 3)
- EIF4A3 (eukaryotic translation initiation factor 4A3)
- ELN (elastin)
- EVC (EvC ciliary complex subunit 1)
- EVC2 (EvC ciliary complex subunit 2)
- EXT1 (exostosin glycosyltransferase 1)
- EXT2 (exostosin glycosyltransferase 2)
- FBN1 (fibrillin 1)
- FGFR2 (fibroblast growth factor receptor 2)
- FGFR3 (fibroblast growth factor receptor 3)
- FLNA (filamin A)
- FLNB (filamin B)
- FNBP4 (formin binding protein 4)
- GALNS (galactosamine (N-acetyl)-6-sulfatase)
- GDF5 (growth differentiation factor 5)
- GLB1 (galactosidase beta 1)
- GNPTG (N-acetylglucosamine-1-phosphate transferase subunit gamma)
- GPC6 (glypican 6)
- GTF2I (general transcription factor IIi)
- GTF2IRD1 (GTF2I repeat domain containing 1)
- HBB (hemoglobin subunit beta)
- HPGD (15-hydroxyprostaglandin dehydrogenase)
- HSPG2 (heparan sulfate proteoglycan 2)
- HYLS1 (HYLS1 centriolar and ciliogenesis associated)
- IDUA (alpha-L-iduronidase)
- IFT122 (intraflagellar transport 122)
- IFT172 (intraflagellar transport 172)
- IHH (Indian hedgehog signaling molecule)
- KIF22 (kinesin family member 22)
- KIF7 (kinesin family member 7)
- KRAS (KRas proto-oncogene, GTPase)
- LIFR (LIF receptor subunit alpha)
- LIMK1 (LIM domain kinase 1)
- LMBR1 (limb development membrane protein 1)
- MAN2B1 (mannosidase alpha class 2B member 1)
- MAP2K1 (mitogen-activated protein kinase kinase 1)
- MAP2K2 (mitogen-activated protein kinase kinase 2)
- MATN3 (matrilin 3)
- MIPOL1 (mirror-image polydactyly 1)
- MMP13 (matrix metallopeptidase 13)
- MMP9 (matrix metallopeptidase 9)
- MPST (mercaptopyruvate sulfurtransferase)
- MTAP (methylthioadenosine phosphorylase)
- NEK1 (NIMA related kinase 1)
- NEK8 (NIMA related kinase 8)
- NF1 (neurofibromin 1)
- NFIX (nuclear factor I X)
- NKX3-2 (NK3 homeobox 2)
- NOTCH2 (notch receptor 2)
- NSD1 (nuclear receptor binding SET domain protein 1)
- OCRL (OCRL inositol polyphosphate-5-phosphatase)
- ORC1 (origin recognition complex subunit 1)
- ORC6 (origin recognition complex subunit 6)
- P3H1 (prolyl 3-hydroxylase 1)
- PAPSS2 (3'-phosphoadenosine 5'-phosphosulfate synthase 2)
- PCNT (pericentrin)
- PCYT1A (phosphate cytidylyltransferase 1A, choline)
- PEPD (peptidase D)
- PHEX (phosphate regulating endopeptidase X-linked)
- PLOD2 (procollagen-lysine,2-oxoglutarate 5-dioxygenase 2)
- POR (cytochrome p450 oxidoreductase)
- RAB23 (RAB23, member RAS oncogene family)
- RAB33B (RAB33B, member RAS oncogene family)
- RBM8A (RNA binding motif protein 8A)
- RFC2 (replication factor C subunit 2)
- RMRP (RNA component of mitochondrial RNA processing endoribonuclease)
- RNU4ATAC (RNA, U4atac small nuclear)
- RUNX2 (RUNX family transcription factor 2)
- SCARF2 (scavenger receptor class F member 2)
- SEMA3E (semaphorin 3E)
- SERPINH1 (serpin family H member 1)
- SETBP1 (SET binding protein 1)
- SHH (sonic hedgehog signaling molecule)
- SHOX (SHOX homeobox)
- SKI (SKI proto-oncogene)
- SLC34A3 (solute carrier family 34 member 3)
- SLC35D1 (solute carrier family 35 member D1)
- SLCO2A1 (solute carrier organic anion transporter family member 2A1)
- SLCO5A1 (solute carrier organic anion transporter family member 5A1)
- SMOC1 (SPARC related modular calcium binding 1)
- SOX9 (SRY-box transcription factor 9)
- SULF1 (sulfatase 1)
- TBL2 (transducin beta like 2)
- TBX15 (T-box transcription factor 15)
- TBXAS1 (thromboxane A synthase 1)
- TCTN3 (tectonic family member 3)
- TGFB1 (transforming growth factor beta 1)
- TNFSF11 (TNF superfamily member 11)
- TRPS1 (transcriptional repressor GATA binding 1)
- TRPV4 (transient receptor potential cation channel subfamily V member 4)
- VDR (vitamin D receptor)
- VPS13B (vacuolar protein sorting 13 homolog B)
- WNT7A (Wnt family member 7A)
- ZBTB16 (zinc finger and BTB domain containing 16)
- ZBTB20 (zinc finger and BTB domain containing 20)
